autosomal recessive cutis laxa type IB
Homo sapiens, Alliance of Genome Resources disease annotations

An autosomal recessive cutis laxa type I characterized by disturbed elastic fiber formation resulting in severe systemic connective tissue abnormalities that has material basis in homozygous or compound heterozygous mutation in the EFEMP2 gene on chromosome 11q13.

Identifier: DOID:0070133
Synonyms: ARCL1B; autosomal recessive cutis laxa type 1B
Parent terms: is a autosomal recessive cutis laxa type I
Evidence codes: IAGP association of genotype and phenotype

Associated genes (1):
- EFEMP2 (EGF-like fibulin extracellular matrix protein 2): implicated, IAGP
